Organism: Homo sapiens
Source: Harmonizome dataset PFOCR Pathway Figure Associations 2024
Set type: pathway
Association: protein-pathway associations extracted from figures in published literature
Measurement: association by literature curation

Genes (8):
- CAD (carbamoyl-phosphate synthetase 2, aspartate transcarbamylase, and dihydroorotase)
- G6PD (glucose-6-phosphate dehydrogenase)
- MT-CO2 (mitochondrially encoded cytochrome c oxidase II)
- MTOR (mechanistic target of rapamycin kinase)
- MYD88 (MYD88 innate immune signal transduction adaptor)
- PFKFB3 (6-phosphofructo-2-kinase/fructose-2,6-biphosphatase 3)
- TALDO1 (transaldolase 1)
- TKT (transketolase)

Gene list: PMC10514522__F2
Microglial metabolism shifts from OXPHOX to glycolysis in the inflammatory state (Pathway Figure Optical Character Recognition, )
Study: PMC10514522
Link: https://pfocr.wikipathways.org/figures/PMC10514522__F2.html
